# mitochondrion autophagosome adaptor activity

Organism: Mus musculus
Source: Gene Ontology annotations
Aspect: molecular function
Evidence codes: IBA biological aspect of ancestor; IEA electronic annotation; ISO sequence orthology

The binding activity of a molecule that brings together a mitochondrial membrane and an autophagosome membrane during mitophagy.

Genes annotated directly (1):
- Bnip3 (BCL2/adenovirus E1B interacting protein 3): enables, IBA; IEA; ISO

Identifier: GO:0140580
Synonyms: mitophagy receptor
Parent terms: is a autophagosome-membrane adaptor activity
